Organism: Homo sapiens
Source: Enrichr library GWAS Catalog 2025
Set type: genes mapped to variants associated with a trait
Resource: https://www.ebi.ac.uk/gwas

Genes (9):
- AAMDC (adipogenesis associated Mth938 domain containing)
- COL11A2 (collagen type XI alpha 2 chain)
- DCHS2 (dachsous cadherin-related 2)
- HLA-DPB1 (major histocompatibility complex, class II, DP beta 1)
- HLA-DQA2 (major histocompatibility complex, class II, DQ alpha 2)
- HLA-DQB1 (major histocompatibility complex, class II, DQ beta 1)
- ITM2A (integral membrane protein 2A)
- KCNJ2 (potassium inwardly rectifying channel subfamily J member 2)
- SOX9 (SRY-box transcription factor 9)

Set: THYROTOXIC HYPOKALEMIC PERIODIC PARALYSIS AND GRAVES DISEASE
